distinct
Homo sapiens, Harmonizome dataset GeneRIF Biological Term Annotations

Set type: biological term
Association: gene-biological term associations from literature-supported statements describing functions of genes
Measurement: association by literature curation

Genes (2069):
A2M, AAGAB, ABCA1, ABCA12, ABCA4, ABCB1, ABCB9, ABCC1, ABCC9, ABCD1, ABCD2, ABCF1, ABCG2, ABL1, ACADS, ACE, ACE2, ACHE, ACKR1, ACKR2, ACKR3, ACSM1, ACTA1, ACTB, ACTC1,
ACTL6A, ACTN1, ACTN4, ACVRL1, ADAM10, ADAM17, ADAMTS13, ADAMTS18, ADAMTS20, ADAR, ADCY1, ADCY8, ADCYAP1, ADGRB1, ADIPOQ, ADIPOR1, ADIPOR2, ADORA2A, ADORA2B, ADRA1A, ADRA2B, ADRB1, ADRB2, AFF1, AGER,
AGO1, AGO2, AGRP, AGT, AGTR1, AGTR2, AHNAK, AHR, AHSG, AICDA, AIFM1, AIP, AKAP9, AKIP1, AKT1, AKT2, AKT3, ALB, ALCAM, ALDH1A3, ALDH1B1, ALDH2, ALK, ALOX5, ALOX5AP,
ALPP, ALX4, AMH, AMN, ANGPTL3, ANGPTL4, ANKK1, ANKRD11, ANKS6, ANO5, ANO6, ANOS1, ANXA5, ANXA6, ANXA7, ANXA8, AP1M2, AP3B1, AP3D1, APAF1, APC, APEX1, APLNR, APOA1, APOA2,
APOB, APOBEC3B, APOBEC3C, APOBEC3D, APOBEC3F, APOBEC3G, APOBEC3H, APOC1, APOE, APP, APPL1, AQP1, AQP4, AQP5, AR, AREG, ARF1, ARF3, ARF4, ARF6, ARFGAP2, ARG1, ARHGDIB, ARHGEF12, ARID1A,
ARIH1, ARIH2, ARL13B, ARRB1, ARRB2, ASF1A, ASF1B, ASIC1, ASPH, ASXL1, ATF4, ATF6, ATG12P1, ATG14, ATG3, ATG5, ATM, ATOX1, ATP13A2, ATP1A1, ATP1A2, ATP1A3, ATP2A1, ATP2A2, ATP2A3,
ATP7A, ATP7B, ATP8B1, ATR, ATXN2, ATXN7, ATXN7L3, AURKA, AURKB, AVP, AXIN1, AXIN2, AXL, B2M, B3GAT1, BABAM1, BABAM2, BACE1, BACE2, BAG1, BAG3, BAG6, BAK1, BANF1, BAP1,
BAX, BCAP31, BCHE, BCL11A, BCL2, BCL2L1, BCL2L10, BCL2L11, BCL2L12, BCL6, BCLAF1, BCR, BCS1L, BDNF, BECN1, BET1, BET1L, BID, BIN2, BIRC2, BIRC3, BIRC5, BLM, BLTP3A, BLVRA,
BMAL1, BMI1, BMP2, BMP4, BMP6, BMS1, BMX, BNIP1, BNIP3, BPIFA2, BRAF, BRCA1, BRCA2, BRCC3, BRD2, BRD4, BRD7, BRD8, BSG, BST1, BST2, BTLA, BUB1B, C12orf57, C19orf12,
C1QA, C1QB, C1QC, C1QTNF12, C3, C4A, C4B, C5AR1, C6orf89, C8B, C8G, C9orf72, CA9, CABP1, CACNA1A, CACNA1B, CACNA1C, CACNA1F, CACNA1I, CACNA1S, CALB1, CALCA, CALCOCO2, CALCRL, CALM1,
CALR, CALY, CAMK2A, CAMK2B, CAMP, CAMSAP1, CAMSAP2, CARD11, CARMIL1, CASK, CASP1, CASP10, CASP14, CASP3, CASP7, CASP8, CASP9, CASQ2, CASZ1, CAV1, CAV3, CAVIN1, CBFA2T2, CBFA2T3, CBFB,
CBL, CBLB, CBLIF, CBR1, CBR3, CBX2, CBX3, CBX4, CBX5, CCL1, CCL11, CCL2, CCL3L1, CCL4L2, CCL5, CCL7, CCN2, CCNB1, CCND1, CCND2, CCND3, CCNE1, CCNE2, CCR3, CCR4,
CCR5, CCR6, CCR7, CCR8, CD14, CD151, CD163, CD1A, CD1B, CD1C, CD1D, CD2, CD200, CD209, CD22, CD24, CD27, CD274, CD28, CD300LB, CD34, CD38, CD40, CD40LG, CD44,
CD46, CD5, CD55, CD6, CD63, CD79A, CD79B, CD80, CD81, CD86, CD9, CD99, CDC25C, CDC42, CDC5L, CDH1, CDH2, CDK4, CDK5, CDK5R1, CDK7, CDKAL1, CDKN1A, CDKN1B, CDKN2A,
CDKN2B, CDS1, CDS2, CDT1, CDX2, CEACAM1, CEACAM6, CEBPA, CEBPB, CEBPD, CENPA, CEP152, CEP164, CEP192, CEP290, CES1, CES2, CETP, CFHR5, CFL1, CFLAR, CFTR, CGAS, CHD1, CHD3,
CHD4, CHD8, CHEK1, CHEK2, CHIT1, CHMP1A, CHMP1B, CHMP2B, CHMP3, CHMP4A, CHMP4B, CHMP7, CHP2, CHPF, CHRM1, CHRM2, CHRM3, CHRNA3, CHRNA5, CHRNB4, CHUK, CIB1, CIC, CIITA, CIP2A,
CISD1, CIT, CKAP5, CKMT1A, CKMT1B, CLASP1, CLCA4, CLDN1, CLDN10, CLDN16, CLDN3, CLDN4, CLDN5, CLDN7, CLEC7A, CLIC4, CLN3, CLN6, CLOCK, CLSPN, CLTC, CLU, CMIP, CMTM8, CMYA5,
CNN1, CNPY3, CNPY4, CNR2, CNTF, COG6, COL13A1, COL17A1, COL1A1, COL1A2, COL2A1, COL3A1, COL5A1, COL7A1, COL8A2, COMMD1, COMP, COMT, COPE, COQ7, COQ8A, CPAP, CRB1, CREB1, CREBBP,
CRH, CRHBP, CRHR1, CRHR2, CRK, CRLF2, CRP, CRTC1, CRTC3, CRYAB, CRYBB2, CRYGB, CRYGD, CSF2, CSF2RA, CSF3R, CSNK1E, CSNK2B, CSPP1, CSRP3, CST7, CSTF2, CSTF2T, CTAG1B, CTLA4,
CTNNA1, CTNNAL1, CTNNB1, CTNND1, CTRC, CTSG, CTSH, CUBN, CUL3, CUL5, CUL7, CX3CR1, CXADR, CXCL10, CXCL12, CXCL14, CXCL8, CXCR1, CXCR2, CXCR3, CXCR4, CYBA, CYBB, CYP19A1, CYP1A1,
CYP1A2, CYP1B1, CYP2A6, CYP2B6, CYP2C9, CYP2D6, CYP2E1, CYP3A5, CYP46A1, CYP4F3, CYP7A1, CYSLTR1, CYSLTR2, DAAM1, DAB2, DAB2IP, DAOA, DAPK1, DAPK2, DAXX, DAZL, DBF4, DBT, DCAF8, DCC,
DCLK1, DCN, DCSTAMP, DCT, DCTN1, DCUN1D1, DDB1, DDR1, DDR2, DDX39A, DDX39B, DDX3X, DDX3Y, DDX5, DDX6, DEFA1, DEFA5, DEFB4A, DES, DFFB, DGAT1, DGAT2, DGKA, DGKB, DGKH,
DHCR7, DHX9, DIAPH1, DICER1, DIO2, DISC1, DIXDC1, DKK1, DKK2, DKK3, DLAT, DLEC1, DLG1, DLL1, DMC1, DMD, DNAAF1, DNMT3A, DNMT3B, DOCK1, DOK7, DPP6, DPYD, DRD2, DRD3,
DRD4, DRD5, DSC2, DSG2, DTL, DTNBP1, DUOX1, DUOX2, DUSP1, DUSP10, DUSP13B, DUSP6, DUT, DUX4, DUX4L1, DVL3, DYNC1H1, DYNLL1, DYNLRB1, DYNLRB2, DYRK1A, DYSF, E2F1, EBF1, ECE1,
EDEM1, EDN1, EDNRB, EEA1, EED, EFNB2, EGF, EGFR, EGR1, EHMT1, EHMT2, EIF2AK2, EIF2AK3, EIF4E, EIF4E2, EIF4EBP1, ELAVL1, ELK1, ELK3, ELN, EMP3, ENG, ENO1, ENTPD1, EP300,
EP400, EPAS1, EPB41, EPB41L3, EPCAM, EPHA2, EPHB3, EPM2A, EPO, EPS15, ERAP1, ERBB2, ERBB3, ERCC1, ERCC2, ERCC4, ERCC5, ERCC6L2, ERG, ERN1, ERVW-1, ESR1, ESR2, ETF1, ETS1,
EWSR1, EXOC2, EXOC8, EXOSC10, EXTL2, EYA1, EZH2, EZHIP, EZR, F10, F11, F11R, F12, F13B, F2, F2R, F2RL1, F2RL2, F3, F5, F7, F8, FABP2, FABP4, FABP5,
FAM107B, FAM110A, FANCD2, FAP, FAS, FASLG, FBN1, FBN2, FBN3, FBXL3, FBXW7, FCER1A, FCER1G, FCER2, FCGR1A, FCGR2A, FCGR3A, FCGR3B, FCRL6, FDX1, FERMT3, FGF14, FGF2, FGF21, FGF7,
FGF8, FGFR1, FGFR2, FGFR3, FH, FHL1, FIG4, FIP1L1, FKBP1A, FKBP5, FLG, FLG2, FLI1, FLNA, FLNB, FLT1, FLT3, FLT3LG, FLVCR1, FMR1, FN1, FOLH1, FOLH1B, FOS, FOXA1,
FOXC1, FOXF2, FOXM1, FOXO1, FOXO3, FOXP1, FOXP2, FOXP3, FPR1, FPR2, FREM1, FRK, FSCN1, FSHR, FSTL3, FTO, FUS, FUT3, FUT7, FUT9, FXN, FYB1, FYN, FZD5, G6PC1,
G6PD, GAA, GAB1, GAB2, GABRA1, GABRA3, GABRB1, GABRB3, GABRQ, GADD45B, GATA1, GBE1, GCC2, GCG, GCGR, GCK, GCM1, GCSAM, GDAP1, GDF5, GDNF, GGA1, GH1, GHRL, GHSR,
GJA1, GJA3, GJB2, GJC1, GKN3P, GLB1, GLG1, GLI2, GLI3, GLP2R, GLRA1, GLRB, GLTP, GLUL, GM2AP1, GMNN, GMPR2, GNA11, GNA12, GNA13, GNA14, GNAI2, GNAQ, GNAS, GNE,
GNL3, GNL3L, GNLY, GNPTAB, GOLM1, GOSR1, GOSR2, GP1BA, GP6, GPER1, GPHN, GPI, GPNMB, GPR119, GPR55, GPSM2, GPX1, GRB2, GRB7, GRIK2, GRK2, GRK6, GRM5, GRN, GSK3A,
GSK3B, GSN, GSX2, GTF2I, GUCA1A, GUCY1A2, GYPA, GZMB, GZMH, GZMK, H1-0, H1-5, H2AX, H2AZ1, H3-3A, H3-3B, H4C16, HAMP, HAND2, HAUS6, HAUS8, HBB, HCAR2, HCRT, HDAC2,
HDAC4, HDC, HDGF, HERC5, HEXIM1, HEY1, HFE, HGF, HGS, HIF1A, HIF1AN, HINT1, HINT3, HJV, HK2, HLA-B, HLA-C, HLA-DPB1, HLA-DQA1, HLA-DQB1, HLA-DRB1, HLA-DRB3, HLA-G, HMBOX1, HMBS,
HMOX1, HNF1B, HNF4A, HNRNPA1, HNRNPA2B1, HNRNPH1, HOPX, HOTAIR, HOXA10, HOXA9, HOXC9, HP, HPGD, HPSE, HRAS, HRH1, HRH3, HS3ST3B1, HSD11B1, HSD11B2, HSD3B2, HSF1, HSP90AA1, HSPA1A, HSPA4,
HSPA5, HSPD1, HTR3A, HTR3B, HTR4, HTR6, HTRA1, HTRA2, HTT, IAPP, IBTK, ICAM4, ID2, ID3, IDH1, IDH2, IDO2, IFIH1, IFNA1, IFNA2, IFNAR1, IFNB1, IFNE, IFNG, IFNL1,
IFNL2, IFNL3, IFNLR1, IGBP1, IGES, IGF1, IGF1R, IGF2, IGF2BP1, IGFBP3, IGFBP5, IGHE, IGHG1, IGHV4-34, IGSF1, IKBKB, IKBKE, IKBKG, IKZF2, IL10, IL10RB, IL11, IL12A, IL12B, IL12RB1,
IL15, IL17A, IL17F, IL18, IL18RAP, IL19, IL1A, IL1B, IL1R1, IL2, IL20, IL21, IL22, IL22RA1, IL24, IL27, IL2RA, IL3, IL31, IL33, IL33R, IL4, IL4I1, IL5, IL5RA,
IL6, IL6ST, IL7, IL7R, IL9, ILK, INCENP, INF2, INPP5D, INPP5E, INPPL1, INS, INSC, INSR, INVS, IQGAP1, IRAK4, IRF1, IRF2, IRF4, IRF5, IRF7, IRF8, IRS1, IRS2,
ITGA1, ITGA2, ITGA2B, ITGA4, ITGA5, ITGA7, ITGAL, ITGAM, ITGAV, ITGB1, ITGB2, ITGB3, ITGB7, ITPR1, IVL, IVNS1ABP, JAK1, JAK2, JUN, KAT2A, KAT2B, KAT5, KCNA1, KCNA5, KCND2,
KCNE1, KCNH2, KCNJ12, KCNJ2, KCNQ1, KCNQ2, KDM1A, KDM6A, KDR, KHDRBS1, KIAA0586, KIF22, KIF2A, KIF2B, KIF2C, KIF3B, KIF6, KIR2DL4, KIR2DL5A, KIR2DS1, KIR3DL1, KIT, KITLG, KL, KLF11,
KLHL22, KLK11, KLK5, KLK6, KLRB1, KLRK1, KMT2A, KMT2D, KMT2E, KRAS, KRT12, KRT14, KRT19, KRT20, KRT5, KRT7, KSR2, LAMA1, LAMA3, LAMA5, LAMB2, LAMC1, LAMP1, LAMP3, LARS1,
LCK, LCN2, LCT, LDLR, LDLRAP1, LEFTY2, LEP, LEPR, LETM1, LGALS1, LGALS3, LGALS9, LGI1, LGI2, LHB, LHCGR, LILRB1, LILRB2, LIMS1, LIN28B, LMAN1, LMNA, LNPEP, LOC643387, LOXL1,
LOXL3, LPAR1, LPAR3, LPAR5, LPIN1, LPIN2, LPL, LRP1, LRP5, LRP6, LRRFIP2, LTBP4, LTC4S, M6PR, MACROH2A1, MAD2L1, MADCAM1, MAF, MALAT1, MAML2, MAOA, MAP1LC3A, MAP1LC3B, MAP2K1, MAP2K2,
MAP2K5, MAP2K6, MAP3K1, MAP3K4, MAP3K7, MAP3K8, MAPK1, MAPK14, MAPK3, MAPK6, MAPK7, MAPK8, MAPK9, MAPRE1, MAPRE3, MAPT, MARCHF7, MARK2, MBD2, MBD3, MBD5, MBL2, MBNL1, MBTD1, MCAM,
MCFD2, MCHR1, MCL1, MCM4, MCOLN1, MCOLN2, MCOLN3, MDC1, MDK, MDM2, ME2, MECP2, MED25, MEF2A, MEG3, MEN1, MERTK, MET, METAP1, MEX3B, MFAP2, MFRP, MGAT5, MGMT, MIB1,
MIB2, MICA, MICB, MIF, MIR122, MIR1228, MIR125A, MIR126, MIR143, MIR145, MIR146A, MIR155, MIR17, MIR199A1, MIR200A, MIR31, MIR483, MIR571, MIR637, MIR652, MIR9-2, MITF, MKI67, MLF1, MLH1,
MLNR, MME, MMEL1, MMP1, MMP13, MMP14, MMP17, MMP2, MMP3, MMP8, MMP9, MOG, MORF4L1, MPL, MPO, MPP1, MPST, MPZ, MRC2, MRE11, MS4A1, MSH2, MSH5, MSH6, MSR1,
MSRA, MST1R, MTA1, MTA3, MTHFR, MTOR, MTRFR, MTSS1, MUC2, MUC4, MUC5AC, MUC5B, MUC6, MUSK, MX1, MXI1, MYB, MYBPH, MYC, MYCN, MYD88, MYH10, MYH11, MYH7, MYH9,
MYL7, MYLIP, MYO7A, MYOD1, MYOT, NAA16, NAB2, NAMPT, NANOG, NAP1L4, NASP, NAT1, NBN, NCAM1, NCF1, NCK1, NCOA3, NCOA6, NCOA7, NCOR1, NCOR2, NCR1, NCR3, NCR3LG1, NDUFAF2,
NEDD4, NEK2, NEK8, NEO1, NEU1, NEU3, NEU4, NEUROD1, NEWENTRY, NF1, NF2, NFASC, NFATC1, NFATC2, NFATC3, NFE2L2, NFIX, NFKB1, NFKB2, NFKBIA, NFU1, NFYA, NGFR, NHERF1, NIN,
NKD2, NKX2-1, NKX2-5, NKX3-1, NLRP1, NLRP2, NLRP3, NLRP6, NOD1, NOD2, NODAL, NOS1, NOS2, NOS3, NOTCH1, NOTCH2, NOX1, NOX3, NOX4, NPC1, NPC1L1, NPC2, NPHP3, NPLOC4, NPM1,
NPPC, NPR2, NPR3, NPSR1, NPTX2, NR0B2, NR1H2, NR1H3, NR1H4, NR2C1, NR2C2, NR2F2, NR3C1, NR3C2, NR4A1, NR4A2, NRAS, NRCAM, NRG1, NRN1, NRN1L, NRP1, NRTN, NSD1, NSD2,
NSD3, NSG1, NTRK1, NTRK2, NTRK3, NUCLEOLIN, NUMA1, NUMB, NUP107, NUP153, NUP160, NUP98, OASL, OCLN, OGG1, OGT, OLR1, OPN4, OPTN, ORAI1, ORAI3, OSBPL1A, OSM, OTOF, OTUB1,
P2RX4, P2RX7, P2RY1, P2RY12, PABPC1, PACRG, PADI2, PADI4, PAEP, PAH, PAK1, PAK2, PANK2, PANX1, PANX3, PARD3, PARD6A, PARK7, PARP1, PARVB, PATL1, PAX3, PAX6, PAX7, PAX8,
PBK, PBRM1, PCA3, PCBP2, PCNA, PCSK6, PCSK7, PCSK9, PDCD1, PDE1C, PDE4A, PDE4B, PDE4D, PDE5A, PDE6D, PDGFRA, PDGFRB, PDHA1, PDK1, PDK3, PDPK1, PECAM1, PELI1, PELI3, PER1,
PF4, PFKFB3, PGF, PGR, PHF19, PHF6, PHF8, PIGR, PIK3C2B, PIK3CA, PIK3CB, PIK3CD, PIK3CG, PIK3R1, PIKFYVE, PIM1, PINK1, PIP5K1C, PITX2, PITX3, PKD1, PKD2, PKHD1, PKNOX1, PKP4,
PLA1A, PLA2G2A, PLA2G7, PLA2R1, PLAT, PLAU, PLAUR, PLCD1, PLCD4, PLCE1, PLCG1, PLCG2, PLD1, PLEC, PLEKHA7, PLK1, PLK4, PLN, PLPP1, PLPP3, PMAIP1, PMEL, PML, PMP22, PMS2,
PNPLA3, PNPLA8, PNPT1, PODXL, POLB, POLG, POLH, POLK, POLR2A, POMC, POMT2, PON1, PON2, POR, POSTN, POU2F1, POU3F4, POU5F1, PPARA, PPARD, PPARG, PPARGC1A, PPIA, PPP1CA, PPP1CB,
PPP1CC, PPP1R12A, PPP1R14B, PPP1R8, PPP2R5C, PPP3CA, PPP3CB, PPP3CC, PPP6C, PQBP1, PRAME, PRC1, PRDM9, PRDX1, PRDX2, PRDX6, PRF1, PRG4, PRICKLE2, PRKACA, PRKAG2, PRKAR1A, PRKAR2A, PRKCA, PRKCB,
PRKCD, PRKCE, PRKCZ, PRKD1, PRKDC, PRKN, PRKRA, PRL, PRMT5, PRNP, PROC, PRODH, PROM1, PRPF6, PRRT2, PRSS56, PRTN3, PSEN1, PSEN2, PSIP1, PSMA4, PSMD10, PTCH2, PTEN, PTGES3,
PTGIR, PTGS2, PTH1R, PTH2R, PTHLH, PTK2, PTK2B, PTK6, PTPA, PTPN1, PTPN11, PTPN14, PTPN2, PTPN22, PTPRC, PTPRF, PTTG1, PTX3, PUM1, PUM2, PURA, PURG, PXN, PYCARD, QRFP,
RAB11A, RAB11FIP1, RAB11FIP3, RAB27A, RAB4A, RAB5B, RAB6A, RAB7A, RAB8A, RAC1, RAC2, RACK1, RAD18, RAD50, RAD51, RALA, RALB, RAP1A, RAPGEF3, RARA, RARB, RASAL1, RASSF6, RB1, RBBP4,
RBCK1, RBFOX1, RBFOX2, RBM20, RBP4, RBP7, RBSN, RCAN1, RCAN2, RCC1, RECQL, RECQL4, REEP1, REL, RELA, REPIN1, REST, REV1, RGS16, RGS2, RHCG, RHOA, RHOB, RHOC, RICTOR,
RIGI, RILP, RIN2, RINT1, RIPK1, RLN2, RLN3, RNASEK, RNASEL, RNF2, ROBO1, ROCK1, ROCK2, RORA, ROS1, RP2, RPGR, RPLP2, RPS13, RPS14, RPS4Y1, RPS6KA3, RPS6KA6, RPS6KB1, RPS6KB2,
RRM2, RRM2B, RUNX1, RUNX1T1, RUVBL2, RXFP3, RXRA, RYBP, RYR1, S100A4, S100A6, S100A8, S100A9, S100B, S1PR1, SAG, SCAPER, SCARB1, SCN1A, SCN2A, SCN3B, SCN5A, SCNN1G, SCRIB, SDC1,
SDC4, SDHB, SDHD, SEC16A, SEC16B, SELE, SELL, SELPLG, SEPTIN9, SERPINA1, SERPINA9, SERPINE1, SERPINF1, SERPINI1, SETBP1, SETD2, SETD7, SFRP1, SFTPD, SGK1, SGTA, SH3GL1, SHBG, SHC1, SHH,
SHOX, SHOX2, SIGMAR1, SIL1, SIN3B, SIRPA, SIRT6, SKI, SLC10A2, SLC12A3, SLC16A1, SLC16A7, SLC19A1, SLC1A1, SLC25A31, SLC25A5, SLC26A4, SLC26A6, SLC26A7, SLC2A1, SLC2A9, SLC30A4, SLC31A1, SLC34A2, SLC4A1,
SLC4A4, SLC52A1, SLC52A2, SLC52A3, SLC6A3, SLC6A4, SLC8A1, SLC9A1, SLN, SLX4, SMAD2, SMAD3, SMAD4, SMAD7, SMARCA2, SMARCA4, SMARCA5, SMARCB1, SMG1, SMN1, SMO, SMPD1, SMTN, SNAP25, SNCA,
SNCB, SND1, SNRNP70, SNU13, SNX1, SNX15, SNX17, SNX33, SNX9, SOCS1, SOCS3, SOCS4, SOCS5, SOD1, SORL1, SORT1, SOS1, SOST, SOX10, SOX2, SOX4, SP1, SP110, SP3, SPAST,
SPDEF, SPHK1, SPHK2, SPI1, SPIN1, SPINK1, SPINK5, SPINT2, SPN, SPP1, SPPL3, SPR, SPRED1, SPRED2, SPTB, SPTLC1, SPTLC2, SPTLC3, SQSTM1, SRA1, SRC, SREBF1, SRY, SS18, SSB,
SSBP1, SSTR2, SSTR5, ST3GAL5, STAM, STAMBP, STAR, STARD3, STAT1, STAT2, STAT3, STAT6, STAU1, STAU2, STC1, STIM1, STIM2, STRAP, STUB1, STX11, STX1A, STX8, STXBP1, STYXL1, SUMO2,
SUMO3, SUOX, SUPT7L, SUZ12, SYK, SYNE2, SYNJ1, SYNPO, SYNRG, TAB2, TAC1, TAC4, TACR1, TAF15, TAL1, TAP1, TAP2, TARBP2, TARDBP, TAS2R38, TBC1D10A, TBK1, TBP, TBPL1, TBX21,
TBXA2R, TBXT, TCF12, TCF3, TCF4, TCF7L2, TCL1A, TDG, TEC, TEK, TERC, TERF1, TERF2, TERT, TET2, TF, TFAP2A, TFB1M, TFB2M, TFE3, TFF1, TFF3, TFPI2, TFR2, TFRC,
TG, TGFA, TGFB1, TGFBI, TGFBR1, TGFBR2, TGM2, TGM5, TGOLN2, TH, THBD, THRA, THRAP3, THRB, THSD7A, TIAM1, TICAM1, TICAM2, TIMELESS, TIMM23, TIMP2, TIMP3, TINF2, TIRAP, TJP1,
TLK1, TLK2, TLN1, TLR1, TLR10, TLR2, TLR3, TLR4, TLR5, TLR7, TLR9, TMEFF2, TMPRSS2, TMSB15A, TMSB15B, TNF, TNFAIP3, TNFRSF11B, TNFRSF13B, TNFRSF14, TNFRSF1A, TNFRSF1B, TNFRSF8, TNFRSF9, TNFSF10,
TNFSF11, TNFSF12, TNFSF13, TNFSF13B, TNFSF18, TNFSF4, TNK2, TNNC1, TNNT1, TNNT2, TNPO1, TOP2A, TOPORS, TOR1A, TP53, TP53BP1, TP53BP2, TP63, TP73, TPBG, TPM3, TPPP, TPR, TPRG1L, TRA,
TRADD, TRAF2, TRAF3, TRAF6, TRB, TREM2, TRG, TRIM22, TRIM27, TRIM5, TRIM56, TRPC1, TRPC5, TRPC6, TRPM5, TRPM8, TRPV1, TRPV4, TRRAP, TSC1, TSC2, TSC22D3, TSHR, TSLP, TSPO,
TUBA1A, TUG1, TWF1, TWIST1, TWIST2, TXNL1, TYMP, TYMS, TYRO3, UBA1, UBA6, UBD, UBE2F, UBE2I, UBE2M, UCN, UCP2, UCP3, UFD1, UGT1A1, UNC13B, UNG, UPF1, USB1, USP25,
USP8, UVRAG, VAMP4, VAV1, VAV2, VCL, VCP, VDR, VEGFA, VHL, VIM, VIP, VIPR1, VKORC1, VN1R1, VSNL1, VTN, VWA1, VWF, WAS, WASF1, WASF2, WASF3, WASL, WDR77,
WEE1, WFDC2, WHAMM, WIPI1, WNT10A, WNT11, WNT3, WNT3A, WNT4, WNT5A, WRN, WT1, WWOX, XAGE1B, XBP1, XCR1, XDH, XIAP, XIST, XPO1, XRCC1, XRCC3, XRCC6, XYLT1, YAF2,
YAP1, YBX1, YES1, YKT6, YPEL5, YWHAE, YWHAQ, ZAP70, ZAR1, ZEB1, ZEB2, ZFAND5, ZFP36, ZFPM1, ZIC2, ZNF217, ZRANB3, ZRSR2, ZW10
